increased papilloma incidence
Mus musculus, Mouse Genome Informatics, Mammalian Phenotype annotations of single-gene genotypes

greater than the expected number of benign tumors consisting of villous or arborescent outgrowths of fibrovascular stroma covered by neoplastic epithelial cells occurring in a specific population in a given time period

Identifier: MP:0002014
Parent terms: is a increased classified tumor incidence
Child terms with annotated genes: increased skin papilloma incidence (22); increased esophageal papilloma incidence (3); increased oral papilloma incidence (1)

Genes whose perturbation gives this phenotype (12):
- Stag1 (STAG1 cohesin complex component): Stag1<Gt(P099A04)Wrst>/Stag1<+> PMID:22415365
- Rint1 (RAD50 interactor 1): Rint1<tm1Whl>/Rint1<+> PMID:17470549
- Kras (Kras proto-oncogene, GTPase): Kras<tm2Tyj>/Kras<+> PMID:17486075
- Cdkn2a (cyclin dependent kinase inhibitor 2A): Cdkn2a<tm1Cjs>/Cdkn2a<tm1Cjs> PMID:15314658; Cdkn2a<tm1Cjs>/Cdkn2a<+> PMID:15314658
- Fhit (fragile histidine triad gene): Fhit<tm1Tko>/Fhit<tm1Tko> PMID:15467769; Fhit<tm1Tko>/Fhit<+> PMID:15467769
- Kit (Kit proto-oncogene receptor tyrosine kinase): Kit<W>/Kit<W-v> PMID:7000343
- Klf10 (Kruppel-like transcription factor 10): Klf10<tm1Wkle>/Klf10<tm1Wkle> PMID:22349513
- Pdcd4 (programmed cell death 4): Pdcd4<tm1.1Tosc>/Pdcd4<tm1.1Tosc> PMID:18296647
- Mmp8 (matrix metallopeptidase 8): Mmp8<tm1Otin>/Mmp8<tm1Otin> PMID:14517555
- Ttc7 (tetratricopeptide repeat domain 7): Ttc7<fsn>/Ttc7<fsn> PMID:1325193
- Kitl (kit ligand): Kitl<Sl>/Kitl<Sl-d> PMID:1325193
- Xpa (xeroderma pigmentosum, complementation group A): Xpa<tm1Tnka>/Xpa<tm1Tnka> PMID:7675085

Further genes annotated to more specific terms (21):
Egr1, Krt9, Prkca, Krt14, Gstp2, Paqr3, Sfn, Ppard, Tnfrsf1b, Mapkapk5, Cd34, Cyld, Errfi1, Trp53, Tnfrsf1a, Gstp1, Atp2c1, Cdk11b, Aurkb, Prkch, Atp2a2
